ZNF213 (Homo sapiens): relations recorded in curated interaction databases

ZNF213 interacts with ACTA1 (BioGRID) [PMID 33961781]; BMP1 (BioGRID) [PMID 33961781]; CFTR (IntAct) [PMID 35156780]; CUL3 (BioGRID) [PMID 35563538]; EEF2KMT (IntAct/BioGRID) [PMID 32296183]; FBXO17 (IntAct/BioGRID) [PMID 32296183]; GNE (BioGRID) [PMID 33961781]; KEAP1 (BioGRID) [PMID 33961781]; LMO4 (IntAct/BioGRID) [PMID 32296183]; LNX1 (IntAct/BioGRID) [PMID 32296183]; MZF1 (BioGRID) [PMID 33961781]; PGBD1 (IntAct/BioGRID) [PMID 28514442, 33961781]; PPL (IntAct/BioGRID) [PMID 32296183]; PPP2R2D (BioGRID) [PMID 33961781]; SCAND1 (IntAct/BioGRID) [PMID 32296183, 33961781]; SLCO1A2 (BioGRID) [PMID 33961781]; SUFU (BioGRID) [PMID 33961781]; UBC (BioGRID) [PMID 23314748]; ZKSCAN1 (BioGRID) [PMID 33961781]; ZKSCAN4 (IntAct/BioGRID) [PMID 28514442, 33961781]; ZKSCAN8 (BioGRID) [PMID 33961781]; ZNF174 (BioGRID) [PMID 33961781]; ZNF232 (IntAct/BioGRID) [PMID 28514442, 33961781]; ZNF24 (BioGRID) [PMID 33961781]; ZNF397 (IntAct/BioGRID) [PMID 26186194, 28514442, 33961781].
ZNF213 interacts with ZSCAN1 (IntAct/BioGRID) [PMID 26186194, 28514442, 33961781]; ZSCAN18 (BioGRID) [PMID 33961781]; ZSCAN20 (IntAct/BioGRID) [PMID 26186194, 28514442, 33961781]; ZSCAN21 (IntAct/BioGRID) [PMID 32296183, 33961781]; ZSCAN32 (IntAct/BioGRID) [PMID 26186194, 28514442, 33961781].